# regulation of programmed cell death

Organism: Macaca mulatta
Source: Gene Ontology annotations
Aspect: biological process
Further genes annotated only to more specific terms: 878
Evidence codes: IEA electronic annotation

Any process that modulates the frequency, rate or extent of programmed cell death, cell death resulting from activation of endogenous cellular processes.

Genes annotated directly: involved in, IEA (9):
ACER3 AIFM2 C12orf5 CASP6 CCND2 CNTF SLC7A11 TIGAR ZDHHC17

Identifier: GO:0043067
Parent terms: is a regulation of cellular process
Regulates: regulates programmed cell death
Child terms with annotated genes: regulation of apoptotic process (840); positive regulation of programmed cell death (330); negative regulation of programmed cell death (519); regulation of programmed necrotic cell death (18); regulation of ferroptosis (27); regulation of hydrogen peroxide-mediated programmed cell death (7); regulation of autophagic cell death (3); regulation of cornification (1)
